Organism: Homo sapiens
Source: Rat Genome Database disease ontology annotations
Evidence codes: EXP inferred from experiment; IAGP association of genotype and phenotype

Genes annotated directly (2):
- AKR1C4 (aldo-keto reductase family 1 member C4): EXP from CTD; IAGP from ClinVar; IAGP from OMIM; 3 more
- AKR1C2 (aldo-keto reductase family 1 member C2): EXP from CTD; IAGP from ClinVar; IAGP from OMIM; 1 more

Disease: 46,XY sex reversal 8
A 46 XY sex reversal characterized by an XY karyotype, phenotypically female genitalia and failure to develop secondary sexual characteristics at puberty including menstruation that has material basis in homozygous or compound heterozygous mutation in the AKR1C2 gene on chromosome 10p15.1.
Identifier: DOID:0111773
Synonyms: 46,XY DISORDER OF SEX DEVELOPMENT DUE TO TESTICULAR 17,20-DESMOLASE DEFICIENCY; male pseudohermaphroditism due to deficiency of testicular 17,20-desmolase; SRXY8; TDD
Parent terms: is a autosomal recessive disease; is a 46,XY complete gonadal dysgenesis
